# kinociliary basal body

Organism: Rattus norvegicus
Source: Gene Ontology annotations
Aspect: cellular component
Evidence codes: IEA electronic annotation; ISO sequence orthology

A ciliary basal body that is part of a kinocilium.

Genes annotated directly (3):
- Ift20 (intraflagellar transport 20): located in, IEA; ISO
- Mkks (MKKS centrosomal shuttling protein): located in, ISO
- Cdc14a (cell division cycle 14A): located in, IEA; ISO

Identifier: GO:1902636
Synonyms: cilial basal body of kinocilium; ciliary basal body of kinocilium; cilium basal body of kinocilium; kinocilial basal body; kinocilium basal body; kinocilium ciliary basal body
Parent terms: is a ciliary basal body; part of kinocilium
